Disease: ALG13-CDG
Species: Homo sapiens
Database: Orphanet rare diseases and associated genes
Description: A form of congenital disorders of N-linked glycosylation characterized by microcephaly, hepatomegaly, edema of the extremities, intractable seizures, recurrent infections and increased bleeding tendency. The disease is caused by mutations in the gene ALG13 (Xq23).
Identifier: ORPHA:324422
Parent terms: is a Disorder of protein N-glycosylation; is a Congenital disorder of glycosylation with epilepsy as a major feature; is a Rare syndromic intellectual disability without multiple congenital anomalies/dysmorphic syndrome; is a Congenital disorder of glycosylation with hepatic involvement

Associated genes (1):
- ALG13 (ALG13 UDP-N-acetylglucosaminyltransferase subunit): disease-causing germline mutation(s), PMID:22492991
